# hsa circ 0001313

Organism: Homo sapiens
Source: miEAA, NPInter mature

microRNAs (1):
- hsa-miR-338-3p
